Organism: Homo sapiens
Source: Harmonizome dataset HMDB Metabolites of Enzymes
Set type: metabolite
Association: protein-metabolite associations by manual literature curation
Measurement: association by literature curation

Genes (34):
APOA1 APOA4 APOA5 APOB APOC3 APOE CD36 CEL CES1 CETP CPT1A CPT1B CPT2 DGAT1 DGAT2 LIPA LIPC LIPE LIPF LIPG LPL MGLL MOGAT1 MOGAT2 MOGAT3
MTTP P4HB PLB1 PNLIP PNLIPRP1 PNLIPRP2 PNPLA3 PNPLA4 SLC27A1

Gene list: TG(22:1(13Z)/15:0/22:6(4Z,7Z,10Z,13Z,16Z,19Z))
Link: http://www.hmdb.ca/metabolites/HMDB51440
